Astrocyte, Kidney, Hamartoma
Mus musculus, CellMarker 2.0

Cell Ontology: CL:0000127
Papers: Tuberous Sclerosis (tsc2+/-) Model Eker Rats Reveals Extensive Neuronal Loss with Microglial Invasion and Vascular Remodeling Related to Brain Neoplasia. Neurotherapeutics : the journal of the American Society for Experimental 2019 (PMID 31820275)
Tissue: Kidney
Condition: Hamartoma

Marker genes (1):
- Gfap (glial fibrillary acidic protein): experiment (PMID 31820275)
